# CCK-81

Organism: Homo sapiens
Source: Harmonizome dataset Sanger Dependency Map Cancer Cell Line Proteomics
Set type: cell line
Association: gene-cell line associations by differential expression of genes across cell lines
Measurement: protein expression by mass spectrometry

cell line derived from Colorectal Carcinoma Tumour (Cell Model Passports, SIDM00487)

Higher abundance (98):
- ABHD11 (abhydrolase domain containing 11)
- ACADS (acyl-CoA dehydrogenase short chain)
- AFG3L2 (AFG3 like matrix AAA peptidase subunit 2)
- AGMAT (agmatinase (putative))
- AGPAT5 (1-acylglycerol-3-phosphate O-acyltransferase 5)
- AKAP1 (A-kinase anchoring protein 1)
- AKAP17A (A-kinase anchoring protein 17A)
- ALDH18A1 (aldehyde dehydrogenase 18 family member A1)
- ALDH6A1 (aldehyde dehydrogenase 6 family member A1)
- ALDH9A1 (aldehyde dehydrogenase 9 family member A1)
- AMACR (alpha-methylacyl-CoA racemase)
- AUH (AU RNA binding methylglutaconyl-CoA hydratase)
- BCAP31 (B cell receptor associated protein 31)
- BCLAF1 (BCL2 associated transcription factor 1)
- BRI3BP (BRI3 binding protein)
- CBR4 (carbonyl reductase 4)
- CCAR1 (cell division cycle and apoptosis regulator 1)
- CES2 (carboxylesterase 2)
- CHERP (calcium homeostasis endoplasmic reticulum protein)
- CKMT2 (creatine kinase, mitochondrial 2)
- CMAS (cytidine monophosphate N-acetylneuraminic acid synthetase)
- COA7 (cytochrome c oxidase assembly factor 7)
- CYB5A (cytochrome b5 type A)
- DDAH1 (dimethylarginine dimethylaminohydrolase 1)
- DDX18 (DEAD-box helicase 18)
- DENND2A (DENN domain containing 2A)
- DHRS4 (dehydrogenase/reductase 4)
- DIAPH3 (diaphanous related formin 3)
- DNPEP (aspartyl aminopeptidase)
- ECHDC1 (ethylmalonyl-CoA decarboxylase 1)
- ECHDC2 (enoyl-CoA hydratase domain containing 2)
- EPCAM (epithelial cell adhesion molecule)
- EPHX2 (epoxide hydrolase 2)
- ERH (ERH mRNA splicing and mitosis factor)
- ERLIN2 (ER lipid raft associated 2)
- FUCA2 (alpha-L-fucosidase 2)
- GAR1 (GAR1 ribonucleoprotein)
- GIPC2 (GIPC PDZ domain containing family member 2)
- GMDS (GDP-mannose 4,6-dehydratase)
- GOLIM4 (golgi integral membrane protein 4)
- HAAO (3-hydroxyanthranilate 3,4-dioxygenase)
- HINT3 (histidine triad nucleotide binding protein 3)
- HNRNPF (heterogeneous nuclear ribonucleoprotein F)
- HP1BP3 (heterochromatin protein 1 binding protein 3)
- HSD17B8 (hydroxysteroid 17-beta dehydrogenase 8)
- HSPD1 (heat shock protein family D (Hsp60) member 1)
- HSPE1 (heat shock protein family E (Hsp10) member 1)
- HTATSF1 (HIV-1 Tat specific factor 1)
- IDH1 (isocitrate dehydrogenase (NADP(+)) 1)
- LBR (lamin B receptor)
- LGALS4 (galectin 4)
- LRPPRC (leucine rich pentatricopeptide repeat containing)
- MAOA (monoamine oxidase A)
- MAP7 (microtubule associated protein 7)
- METAP1 (methionyl aminopeptidase 1)
- MLEC (malectin)
- MPST (mercaptopyruvate sulfurtransferase)
- MTIF2 (mitochondrial translational initiation factor 2)
- MYO1D (myosin ID)
- NKRF (NFKB repressing factor)
- NUP54 (nucleoporin 54)
- PCK2 (phosphoenolpyruvate carboxykinase 2, mitochondrial)
- PDIA5 (protein disulfide isomerase family A member 5)
- PFKL (phosphofructokinase, liver type)
- PGRMC1 (progesterone receptor membrane component 1)
- PNPO (pyridoxamine 5'-phosphate oxidase)
- PNPT1 (polyribonucleotide nucleotidyltransferase 1)
- PPIG (peptidylprolyl isomerase G)
- PPIL4 (peptidylprolyl isomerase like 4)
- PRKAR2A (protein kinase cAMP-dependent type II regulatory subunit alpha)
- PTBP3 (polypyrimidine tract binding protein 3)
- PTCD1 (pentatricopeptide repeat domain 1)
- PTER (phosphotriesterase related)
- PUS1 (pseudouridine synthase 1)
- QTRT1 (queuine tRNA-ribosyltransferase catalytic subunit 1)
- RBM42 (RNA binding motif protein 42)
- REEP6 (receptor accessory protein 6)
- RPS19BP1 (ribosomal protein S19 binding protein 1)
- SIAE (sialic acid acetylesterase)
- SLC12A2 (solute carrier family 12 member 2)
- SLIRP (SRA stem-loop interacting RNA binding protein)
- SPOUT1 (SPOUT domain containing methyltransferase 1)
- SRI (sorcin)
- SRPK1 (SRSF protein kinase 1)
- SRRM1 (serine and arginine repetitive matrix 1)
- SRSF1 (serine and arginine rich splicing factor 1)
- TERF2 (telomeric repeat binding factor 2)
- TFAP4 (transcription factor AP-4)
- TMED5 (transmembrane p24 trafficking protein 5)
- TNPO2 (transportin 2)
- TPR (translocated promoter region, nuclear basket protein)
- TRPM4 (transient receptor potential cation channel subfamily M member 4)
- TST (thiosulfate sulfurtransferase)
- U2SURP (U2 snRNP associated SURP domain containing)
- UTP14A (UTP14A small subunit processome component)
- XPNPEP3 (X-prolyl aminopeptidase 3)
- ZBTB32 (zinc finger and BTB domain containing 32)
- ZNHIT6 (zinc finger HIT-type containing 6)

Lower abundance (97):
AASTH16 ABCC6 ABHD6 ACBD6 ACY3 ADA AFAP1 ANO6 ARIH1 ATP6V0A2 ATRN BPTF C18orf63 CANX CCDC127 CCSER2 CD276 CDK6 CEL CENPK CHD1L CIMIP2A CLDN7 COL19A1 COPS3
CRYBB1 CYB5R3 DBN1 DNAJC1 DOCK5 DOK1 EPHA4 EPN3 ERCC3 FLNA FSCN1 FTSJ1 GAMT GLMP GMIP GPRC5C GSTCD HABP4 HAUS5 HK1 HLA-DOA HLA-G HLTF HNRNPAB HRAS
HSPB1 HSPH1 LAMB1 LRRC37A5P LYSMD2 MARCKS MCDR3 MCRIP2 MTMR6 MTRF1 NBN NOMO1 OAS3 PALM2AKAP2 PAX5 PNMA1 POLG POLR2K POLR3E PPM1F PPP1R14B PPP6C PRTFDC1 PYGM RAB8B
RAD50 RAD54L RELB RHOC RMI1 RRM2 SAFB2 SGTB SMAD1 SMYD3 SPC25 SPDL1 SPNS1 TAF3 TAX1BP3 TGFB1I1 TMX3 TRAPPC6B TRIM11 VAT1 VPS52 ZNF346

Link: https://cellmodelpassports.sanger.ac.uk/passports/SIDM00487
